dTDP biosynthetic process
Canis lupus familiaris, Gene Ontology annotations

The chemical reactions and pathways resulting in the formation of dTDP, deoxyribosylthymine diphosphate (2'-deoxyribosylthymine5'-diphosphate).

Identifier: GO:0006233
Synonyms: dTDP anabolism; dTDP biosynthesis; dTDP formation; dTDP synthesis
Parent terms: is a pyrimidine deoxyribonucleoside diphosphate biosynthetic process; is a pyrimidine deoxyribonucleotide biosynthetic process; is a dTDP metabolic process
Aspect: biological process
Evidence codes: IBA biological aspect of ancestor; IEA electronic annotation

Genes annotated directly (2):
- CMPK2 (cytidine/uridine monophosphate kinase 2): involved in, IBA; IEA
- DTYMK (deoxythymidylate kinase): involved in, IEA; IBA
